Transcription factor: POU2AF1 (POU class 2 homeobox associating factor 1)
Species: Homo sapiens
Database: ChEA3 tissue library, all tissues
Content: genes co-expressed with the factor in samples of this tissue

Co-expressed genes (300):
HLA-V, MROH7, ZNF585B, NUPR1, BORCS8, BTBD19, AC079248.1, ADAP1, FAM9A, FAM27E3, KCNJ6, RP11-12A20.6, RP11-814E24.1, TARM1, AC026150.6, ATXN3, TCL1B, GOLGA6L6, PAX5, GOLGA2P9, FCRLA, MYLK3, AC079753.4, PIPSL, RBM47,
GOLGA6L17P, PPIAL4G, SPEM2, RP11-216M21.1, RP11-578F21.4, AGO2, GOLGA6L2, TNFRSF13B, BPIFA3, GOLGA6L7, GOLGA6L22, CD19, NDP, BOD1L2, CD22, TTLL8, CCDC187, RP11-822E23.6, ADGRF2P, SMKR1, UBL4B, CSMD1, MEF2B, SEPTIN7P2, DTX1,
TEX44, TBATA, CD79A, AC009299.4, DNAJB8, LELP1, ACTL7B, TBC1D3B, RP11-483E23.2, RP11-536C10.3, IGSF9, SMCP, GOLGA6D, RP11-457D20.2, PGK2, ZDHHC19, C10orf62, TSSK2, SPMAP2, RP11-613H2.1, OR11K1P, BLK, ACSBG2, FLRT2, CDK11A,
C9orf152, C3orf22, IZUMO4, TCP11, SPPL2C, RP11-566K19.5, TSSK6, PRR36, ODF1, FAM153A, UBQLN3, H1-7, MAP4K1, GARIN5B, SPATA31E1, AC130709.1, GCSAM, TMCO5B, TBC1D29P, FCER2, BCL2, KRT26, FAM187B, RP11-404K5.2, TMEM191A,
NEFHP1, RFTN1, TPD52L3, GOLGA2P6, GTF2IP20, SPATA3, SPATA31F1, CCDC136, CCDC185, SCLY, SPATA31A5, IRAG2, ACTRT2, ZMIZ2, TNP1, PRR30, KIF2B, HOMER2P2, RP11-124L9.2, MYH7B, RP11-100G15.12, RNF151, ADAM6, PRM2, TBC1D28,
PIK3R6, TPPP2, TSKS, GARIN1B, TMEM191C, RP11-1023L17.2, OXCT2, OR2H1, FSCB, SYVN1, PCSK4, GOLGA6B, SPZ1, PARP11, GOLGA8F, CCDC188, CYLC2, ACKR5, HLA-DQA1, SPATA31D5P, MROH5, CLPB, CCER1, LMNTD2, GOLGA6L5P,
NPIPB4, CIMAP1D, LRRC37A4P, ST6GAL1, TMEM191B, ELL3, PHF7, SERPINA9, SPEM1, CD70, TEX101, EVX1, C22orf46P, RP11-330H6.5, ACTL7A, C20orf173, MTRNR2L11, MS4A14, HMGB3P20, ACKR2, DUSP21, GOLGA6L10, NSUN4, MUC4, OR13A1,
TBC1D3K, LRTM3, STPG3, IL21R, FNDC8, CSTPP1, SRRM5, RGS22, TRIM17, MC2R, RP11-24M17.5, CAPZA3, CRISP2, GOLGA8O, RP11-526D8.7, FCRLB, CCDC196, TEX38, GARIN3, FAM153B, FAM27E2, RP11-486O13.5, CALR3, TMEM78, STARD9,
CLEC17A, AF131216.1, P4HA2, AP2A1, RP11-147L13.7, PDP2, TCF3, TBC1D3I, HOMER2P1, FAM111B, GRM2, IQCF4P, TNFRSF13C, CR2, IRGC, ANGPTL6, EBI3, CCDC9, RP4-816N1.8, SLC6A10P, CD79B, MARCHF10, FAM169BP, PRM3, DRICH1,
OTOG, RP11-104H15.12, C10orf120, RNF133, OXCT2P1, SPACA4, WDR87, SPATA31D1, GSG1L, ABC13-47488600E17.1, HMGB1P17, PRM1, KCNMB1, SPATC1, LPIN1, AKAP1, RP13-279N23.2, AC013439.4, RP11-114H24.2, GARIN6, KCNK6, RP11-727F15.14, SRCAP, UBE2U, HLA-DOB,
KLHL6, CFAP144P1, WNT10A, OR7E156P, RP11-974F13.5, SOFU1, CLEC2B, ARHGAP33, C20orf141, IRF4, DNAJC4, ZC3H11D, PLEKHA2, RERE, RP11-15B24.3, AICDA, RP11-91K8.4, PPP1R16B, RP11-244K5.6, TBC1D3F, CBY2, TEX55, GARIN2, NT5DC4, CTB-134H23.2,
WASH5P, IGKV3-7, RP11-1379J22.7, DCAF1, TRIM42, CH507-42P11.2, CCDC54, FBRS, AXDND1, ANKRD30BP3, KDELR1, CSK, TEKT5, PPP1R2C, ZBTB32, RP11-12A20.4, ZNF513, HMX3, CARD10, RIMBP3, ALPK1, TBC1D3G, AL023806.1, IKZF3, DDI1
